Disease: autosomal recessive nonsyndromic deafness 106
Species: Mus musculus
Database: Alliance of Genome Resources disease annotations
Description: An autosomal recessive nonsyndromic deafness that has material basis in homozygous mutation in the EPS8L2 gene on chromosome 11p15.
Identifier: DOID:0080261
Synonyms: autosomal recessive deafness 106; DFNB106; EPS8L2-related condition; EPS8L2-related disorders; hearing loss, autosomal recessive 106
Parent terms: is a autosomal recessive nonsyndromic deafness
Evidence codes: IEA electronic annotation

Associated genes (1):
- Eps8l2 (EPS8-like 2): implicated via orthology, IEA based on EPS8L2 (Hsa)
